resistance to chemicals: decreased (2,3-aryl-pyrazolopyridine GW461484A)
Candida albicans SC5314, Candida Genome Database phenotype annotations

Parent terms: is a resistance to chemicals: decreased

Genes whose perturbation gives this phenotype (1):
- YCK2 (serine/threonine protein kinase): repressible, heterozygous diploid, classical genetics, under repressive conditions PMID:40038303
